histone H3K18 acetyltransferase activity
Mus musculus, Gene Ontology annotations

Catalysis of the reaction: acetyl-CoA + histone H3 L-lysine (position 18) = CoA + histone H3 N6-acetyl-L-lysine (position 18).

Identifier: GO:0043993
Synonyms: histone acetylase activity (H3-K18 specific); histone acetyltransferase activity (H3-K18 specific); histone H3-K18 acetyltransferase activity; histone lysine N-acetyltransferase activity (H3-K18 specific)
Parent terms: is a histone H3 acetyltransferase activity
Aspect: molecular function
Evidence codes: IDA direct assay; IEA electronic annotation; ISO sequence orthology; ISS sequence or structural similarity

Genes annotated directly (3):
- Ep300 (E1A binding protein p300): enables, ISS; IEA; ISO
- Crebbp (CREB binding protein): enables, ISS; ISO
- Kat2a (K(lysine) acetyltransferase 2A): enables, IDA PMID:17325035
